Relations of Homo sapiens SYCP2L in curated interaction databases, through Pathway Commons

SYCP2L interacts with APP (BioGRID) [PMID 21832049]; CCT2 (IntAct/BioGRID) [PMID 30021884]; COG6 (BioGRID) [PMID 32296183]; PARP1 (IntAct/BioGRID) [PMID 30021884]; TP53 (BioGRID) [PMID 32807901].